Set: Neuroendocrine Cell (id:458)
Species: Homo sapiens
Database: Enrichr library HuBMAP ASCT plus B augmented w RNAseq Coexpression
Set type: marker genes of a cell type
Resource: https://hubmapconsortium.github.io/ccf-asct-reporter/

Genes (99):
- ABCC8 (ATP binding cassette subfamily C member 8)
- ACTL6B (actin like 6B)
- ADCYAP1R1 (ADCYAP receptor type I)
- ADGRA1 (adhesion G protein-coupled receptor A1)
- ASCL1 (achaete-scute family bHLH transcription factor 1)
- ASXL3 (ASXL transcriptional regulator 3)
- BRSK2 (BR serine/threonine kinase 2)
- BTBD17 (BTB domain containing 17)
- CACNA1B (calcium voltage-gated channel subunit alpha1 B)
- CACNG5 (calcium voltage-gated channel auxiliary subunit gamma 5)
- CAMKV (CaM kinase like vesicle associated)
- CBLN1 (cerebellin 1 precursor)
- CCDC177 (coiled-coil domain containing 177)
- CCDC92B (coiled-coil domain containing 92B)
- CDK5R2 (cyclin dependent kinase 5 regulatory subunit 2)
- CELF3 (CUGBP Elav-like family member 3)
- CHGA (chromogranin A)
- CHGB (chromogranin B)
- CHST8 (carbohydrate sulfotransferase 8)
- CLVS2 (clavesin 2)
- CNTFR (ciliary neurotrophic factor receptor)
- CPLX2 (complexin 2)
- CTNND2 (catenin delta 2)
- DCX (doublecortin)
- DISP3 (dispatched RND transporter family member 3)
- DPYSL5 (dihydropyrimidinase like 5)
- ELAVL3 (ELAV like RNA binding protein 3)
- ELAVL4 (ELAV like RNA binding protein 4)
- EPHA8 (EPH receptor A8)
- FBLL1 (fibrillarin like rRNA 2'-O-methyltransferase 1)
- GAP43 (growth associated protein 43)
- GDAP1L1 (ganglioside induced differentiation associated protein 1 like 1)
- GNG4 (G protein subunit gamma 4)
- GRIA2 (glutamate ionotropic receptor AMPA type subunit 2)
- GRIK3 (glutamate ionotropic receptor kainate type subunit 3)
- HRH3 (histamine receptor H3)
- IGFBPL1 (insulin like growth factor binding protein like 1)
- INA (internexin neuronal intermediate filament protein alpha)
- INSM1 (INSM transcriptional repressor 1)
- KCNB2 (potassium voltage-gated channel subfamily B member 2)
- KCNC1 (potassium voltage-gated channel subfamily C member 1)
- KCNQ2 (potassium voltage-gated channel subfamily Q member 2)
- KIF1A (kinesin family member 1A)
- KIF5C (kinesin family member 5C)
- KLHDC8A (kelch domain containing 8A)
- LHFPL4 (LHFPL tetraspan subfamily member 4)
- LINGO1 (leucine rich repeat and Ig domain containing 1)
- LY6H (lymphocyte antigen 6 family member H)
- MAPK8IP2 (mitogen-activated protein kinase 8 interacting protein 2)
- MSI1 (musashi RNA binding protein 1)
- MYT1 (myelin transcription factor 1)
- NCAN (neurocan)
- NEFM (neurofilament medium chain)
- NHLH2 (nescient helix-loop-helix 2)
- NKAIN1 (sodium/potassium transporting ATPase interacting 1)
- NKX2-2 (NK2 homeobox 2)
- NOL4 (nucleolar protein 4)
- NRXN1 (neurexin 1)
- NXPH1 (neurexophilin 1)
- PAK5 (p21 (RAC1) activated kinase 5)
- PCDH8 (protocadherin 8)
- PHF21B (PHD finger protein 21B)
- POU3F4 (POU class 3 homeobox 4)
- RAB3C (RAB3C, member RAS oncogene family)
- RGS8 (regulator of G protein signaling 8)
- RHBDL3 (rhomboid like 3)
- RIMBP2 (RIMS binding protein 2)
- RIPPLY2 (ripply transcriptional repressor 2)
- SCG3 (secretogranin III)
- SCRT1 (scratch family transcriptional repressor 1)
- SEZ6L (seizure related 6 homolog like)
- SH3GL2 (SH3 domain containing GRB2 like 2, endophilin A1)
- SLC17A6 (solute carrier family 17 member 6)
- SLC35F1 (solute carrier family 35 member F1)
- SLC8A2 (solute carrier family 8 member A2)
- SLIT1 (slit guidance ligand 1)
- SNAP91 (synaptosome associated protein 91)
- SOX1 (SRY-box transcription factor 1)
- SPSB4 (splA/ryanodine receptor domain and SOCS box containing 4)
- SST (somatostatin)
- ST8SIA3 (ST8 alpha-N-acetyl-neuraminide alpha-2,8-sialyltransferase 3)
- STMN2 (stathmin 2)
- SULT4A1 (sulfotransferase family 4A member 1)
- SYP (synaptophysin)
- SYT4 (synaptotagmin 4)
- SYT6 (synaptotagmin 6)
- TAGLN3 (transgelin 3)
- TMEM132E (transmembrane protein 132E)
- TMEM151B (transmembrane protein 151B)
- TMEM179 (transmembrane protein 179)
- TMEM196 (transmembrane protein 196)
- TOX3 (TOX high mobility group box family member 3)
- TRAPPC13P1 (trafficking protein particle complex 13 pseudogene 1)
- TTBK1 (tau tubulin kinase 1)
- TUBB2B (tubulin beta 2B class IIb)
- XKR7 (XK related 7)
- ZCCHC12 (zinc finger CCHC-type containing 12)
- ZDHHC22 (zDHHC palmitoyltransferase 22)
- ZNF536 (zinc finger protein 536)
